Organism: Homo sapiens
Source: miEAA, miRPathDB GO Biological process mature

microRNAs (7):
- hsa-miR-487a-3p
- hsa-miR-126-5p
- hsa-miR-206
- hsa-miR-21-5p
- hsa-miR-126-3p
- hsa-miR-1-5p
- hsa-miR-1-3p

microRNA set: regulation of axon guidance
